Organism: Sus scrofa
Source: Gene Ontology annotations
Aspect: biological process
Evidence codes: IEA electronic annotation

Genes annotated directly (1):
- HAVCR2 (hepatitis A virus cellular receptor 2): involved in, IEA

GO term: negative regulation of T cell activation via T cell receptor contact with antigen bound to MHC molecule on antigen presenting cell
Any process that stops, prevents or reduces the frequency, rate or extent of T cell activation via T cell receptor contact with antigen bound to MHC molecule on antigen presenting cell.
Identifier: GO:2001189
Synonyms: negative regulation of T lymphocyte activation via T cell receptor contact with antigen bound to MHC molecule on antigen presenting cell; negative regulation of T-cell activation via T cell receptor contact with antigen bound to MHC molecule on antigen presenting cell; negative regulation of T-lymphocyte activation via T cell receptor contact with antigen bound to MHC molecule on antigen presenting cell
Parent terms: is a negative regulation of immune effector process; is a negative regulation of immune response; is a negative regulation of T cell activation; is a regulation of T cell activation via T cell receptor contact with antigen bound to MHC molecule on antigen presenting cell
Regulates: negatively regulates T cell activation via T cell receptor contact with antigen bound to MHC molecule on antigen presenting cell
